Organism: Saccharomyces cerevisiae S288C
Source: Gene Ontology annotations
Aspect: molecular function
Evidence codes: IDA direct assay; IEA electronic annotation; RCA reviewed computational analysis

Genes annotated directly (1):
- ALG9: enables, IDA PMID:15987956; IEA; RCA (part of dolichol-linked oligosaccharide biosynthetic process; occurs in cytosol; has input dolichyl D-mannosyl phosphate; has input alpha-Man-(1->2)-alpha-Man-(1->2)-alpha-Man-(1->3)-[alpha-Man-(1->6)-[alpha-Man-(1->2)-alpha-Man-(1->3)]-alpha-Man-(1->6)]-beta-Man-(1->4)-beta-GlcNAc-(1->4)-alpha-GlcNAc(PP-Dol); has output dolichyl phosphate)

GO term: dol-P-Man:Man(8)GlcNAc(2)-PP-Dol alpha-1,2-mannosyltransferase activity
Catalysis of the reaction: an alpha-D-Man-(1->2)-alpha-D-Man-(1->2)-alpha-D-Man-(1->3)-[alpha-D-Man-(1->2)-alpha-D-Man-(1->3)-[alpha-D-Man-(1->6)]-alpha-D-Man-(1->6)]-beta-D-Man-(1->4)-beta-D-GlcNAc-(1->4)-alpha-D-GlcNAc-diphospho-di-trans,poly-cis-dolichol + a di-trans,poly-cis-dolichyl beta-D-mannosyl phosphate = an alpha-D-Man-(1->2)-alpha-D-Man-(1->2)-alpha-D-Man-(1->3)-[alpha-D-Man-(1->2)-alpha-D-Man-(1->3)-[alpha-D-Man-(1->2)-alpha-D-Man-(1->6)]-alpha-D-Man-(1->6)]-beta-D-Man-(1->4)-beta-D-GlcNAc-(1->4)-alpha-D-GlcNAc-diphospho-di-trans,poly-cis-dolichol + a di-trans,poly-cis-dolichyl phosphate + H+.
Identifier: GO:0052918
Parent terms: is a alpha-1,2-mannosyltransferase activity; is a GlcNAc(2)-PP-Dol mannosyltransferase activity
